Organism: Canis lupus familiaris
Source: Gene Ontology annotations
Aspect: biological process
Evidence codes: IEA electronic annotation

Genes annotated directly: involved in, IEA (6):
LOC486151 SLC19A2 SLC19A4 SLC22A1 SLC22A2 SLC47A1

Further genes annotated to more specific terms (2):
SLC25A19, SLC44A4

GO term: thiamine transmembrane transport
The process in which thiamine is transported across a membrane. Thiamine is vitamin B1, a water soluble vitamin present in fresh vegetables and meats, especially liver.
Identifier: GO:0071934
Synonyms: thiamin transmembrane transport; thiamine membrane transport; vitamin B1 transmembrane transport
Parent terms: is a thiamine transport; is a vitamin transmembrane transport; is a azole transmembrane transport; is a pyrimidine-containing compound transmembrane transport
Child terms with annotated genes: thiamine pyrophosphate transmembrane transport (2)
